Pathway: Signaling by ERBB4
Species: Rattus norvegicus
Database: Reactome, Enrichment Map gene sets
Identifier: 10185883
Note: members projected from human orthologs

Genes (34):
Egfr, Hbegf, Esr1, Erbb4, Ubb, Aph1a, Ubc, Psen2, Psen1, Nrg2, Src, Nras, Rps27a, Ubbl1, Wwox, Btc, Sos1, Pik3ca, Wwp1, Kras, Ncstn, Erbb3, Ereg, Stat5a, Nrg3,
Pik3r1, Egf, Yap1, Itch, Hras, Grb2, Shc1, Psenen, Nedd4
